Organism: Homo sapiens
Source: Enrichr library ARCHS4 TFs Coexp
Set type: genes whose expression correlates most with the named gene across public RNA-seq samples
Resource: http://amp.pharm.mssm.edu/archs4

Genes (299):
ABCB9, AC005776.1, AC006116.27, AC008565.1, AC010287.1, AC016549.1, AC021876.4, AC110926.4, AC111200.2, ACTG1P9, ADAM1B, ADGRD2, AGAP4, AL365202.1, AL590762.10, ANGPT4, ANKRD36B, ANKRD45, AP006285.1, AP006285.2, AP4S1, ARL17B, ARRDC3, ATP1A4, ATRX,
BAZ1B, BAZ2B, BBS2, BCL7C, BOD1L1, BTF3L4, C12orf43, C1orf146, C1orf167, C1orf56, C2orf15, C2orf81, C2orf92, CALM2, CATIP, CATSPER2, CATSPER2P1, CCDC144CP, CCDC150, CCDC169, CCDC90B, CEACAM22P, CEP135, CEP55, CERS4,
CFAP97D1, CHD7, CLK4, CPT1C, CRYBB2P1, CTB-134H23.3, CTBP2P8, CTC-281F24.3, CTD-2547L16.3, CYP4F29P, DAAM1, DCLRE1C, DCP1A, DDX5, DERL2, DNAJC24, DNAJC28, DNTTIP2, DOCK8-AS1, DPYSL2, DTD2, DTWD1, DUXAP7, DYNAP, EDA2R,
EFCAB12, EFCAB3, EIF1B, ETNK1, F2RL3, FAAP24, FAM133DP, FAM221A, FBXW12, FSCN2, GLB1L3, GLIPR1L2, GPR137C, GPR155, GPR82, GRM6, GTF2H2C_2, GYG2P1, HCAR1, HYPK, IFT88, INSL6, IRAK1BP1, IRGQ, IZUMO2,
JAKMIP2, KCNAB3, KCNJ5, KIF27, KIR3DX1, KLHL7, KRT18P59, KRT8P47, LDHAL6CP, LINC02210, LRMDA, LRRC36, LRRC49, LRRTM4, LYPD5, MAP1B, MBD5, MDM4, MED17, MED19, METTL22, METTL6, MFSD8, MLLT11, MORF4L1,
MORN3, MRPL42, MRPL42P4, MTCO1P11, MTND4P30, MYCBP, N4BP2L2, NKTR, NME6, NOL9, NOTO, NOXRED1, NPFFR1, NR2C1, NSMCE4A, NUGGC, OLA1P3, OR4A14P, OR7D2, OR8S1, ORC3, OTUD6A, P2RX5-TAX1BP3, PAAF1, PABPC1P11,
PAFAH1B2, PAX3, PCBD2, PCDHA10, PCDHB1, PDCD6IPP2, PHIP, PIGP, PIN4, PKD1L2, POLB, POLI, PPP1R12A, PPP5D1P, PRRG2, PSME3IP1, PTBP2, PTGR3, PTMAP1, PUS7, PYROXD1, RAD17, RAD54L2, RARS1P1, RGPD5,
RIMKLB, RMDN1, RMI1, RO60, RP1-217P22.2, RP11-111M22.2, RP11-113D6.10, RP11-15G8.1, RP11-217O12.1, RP11-266L9.1, RP11-307A17.2, RP11-335E14.1, RP11-3K24.3, RP11-420K10.1, RP11-437B10.1, RP11-460E7.8, RP11-483G21.3, RP11-503N18.5, RP11-631M6.2, RP11-749H20.3, RP11-91P24.1, RP13-198D9.4, RP3-415N12.1, RP4-635E18.9, RP5-1000K24.2,
RP5-1198O20.5, RPL21P132, RPL9P32, RRN3P1, RUFY2, SANBR, SH2D6, SLC26A8, SLFN12L, SMN2, SMPDL3A, SPDYE11, ST7L, STAG3L2, STARD4, STMN1, STOX2, SUZ12P1, TCF23, TGM7, THAP2, TIA1, TIMM23B, TIPE3, TMEM105,
TMEM116, TMEM170A, TMEM213, TMEM266, TMEM68, TPTE2P2, TRIM73, TSLIG3C, TTC3, TTLL13, TUBGCP5, TVP23C, UBA52P5, UBE2B, UBE2Q2P1, UBE2Q2P2, USHBP1, USP42, USP9Y, WFDC8, XPNPEP3, ZBTB25, ZBTB8B, ZC2HC1A, ZC4H2,
ZDHHC15, ZFAND6, ZFP2, ZIM3, ZNF10, ZNF101, ZNF195, ZNF254, ZNF286A, ZNF286B, ZNF321P, ZNF329, ZNF333, ZNF33B, ZNF37BP, ZNF382, ZNF426, ZNF43, ZNF443, ZNF486, ZNF527, ZNF542P, ZNF557, ZNF564, ZNF627,
ZNF665, ZNF674, ZNF675, ZNF684, ZNF695, ZNF702P, ZNF713, ZNF714, ZNF716, ZNF726, ZNF738, ZNF766, ZNF773, ZNF774, ZNF785, ZNF814, ZNF829, ZNF84, ZNF850, ZNF891, ZNF969P, ZNF99, ZNHIT3, ZSWIM1

Gene list: ZNF669 human tf ARCHS4 coexpression
